Organism: Aspergillus nidulans FGSC A4
Source: Gene Ontology annotations
Aspect: biological process
Evidence codes: IEA electronic annotation

Genes annotated directly (1):
- ANIA_10076 (vezatin family protein): involved in, IEA

GO term: cell-cell adhesion
The attachment of one cell to another cell via adhesion molecules.
Identifier: GO:0098609
Parent terms: is a cell adhesion
